Organism: Mus musculus
Source: miEAA, GO Annotations indirect mature

microRNAs (30):
- mmu-miR-10a-5p
- mmu-miR-10b-5p
- mmu-miR-1195
- mmu-miR-1199-5p
- mmu-miR-136-5p
- mmu-miR-139-5p
- mmu-miR-142a-5p
- mmu-miR-149-5p
- mmu-miR-181a-5p
- mmu-miR-290a-5p
- mmu-miR-292a-5p
- mmu-miR-298-5p
- mmu-miR-3082-5p
- mmu-miR-3089-5p
- mmu-miR-338-3p
- mmu-miR-339-5p
- mmu-miR-340-5p
- mmu-miR-345-3p
- mmu-miR-3470a
- mmu-miR-3572-3p
- mmu-miR-511-5p
- mmu-miR-5135
- mmu-miR-532-5p
- mmu-miR-590-3p
- mmu-miR-665-3p
- mmu-miR-686
- mmu-miR-706
- mmu-miR-709
- mmu-miR-759
- mmu-miR-804

microRNA set: U2-type spliceosomal complex (GO:0005684)
